# von Willebrand's disease 2

Organism: Xenopus laevis
Source: Alliance of Genome Resources disease annotations
Evidence codes: IEA electronic annotation

A von Willebrand's disease characterized by qualitative but not quantitative abnormalities of the VWF protein that has material basis in mutation in the VWF gene which maps to chromosome 12p13.

Associated genes (4):
- itga2.L (integrin subunit alpha 2 L homeolog): implicated via orthology, IEA based on ITGA2 (Hsa)
- itga2b.S (integrin subunit alpha 2b S homeolog): implicated via orthology, IEA based on ITGA2B (Hsa)
- vwf.L (von Willebrand factor L homeolog): marker via orthology, IEA based on VWF (Hsa)
- itga2b.2.L (integrin, alpha 2b (platelet glycoprotein IIb of IIb/IIIa complex, antigen CD41), gene 2 L homeolog): implicated via orthology, IEA based on ITGA2B (Hsa)

Identifier: DOID:0060574
Synonyms: type IIA von Willebrand disease; Type IIB von Willebrand Disease; Type IIM von Willebrand Disease; Type IIN von Willebrand Disease; Type II von Willebrand Disease; Von Willebrand disease II
Parent terms: is a von Willebrand's disease
